CENPB
Homo sapiens, Enrichr library BioPlex 2017

Set type: proteins that physically interact with the named protein or belong to its complex
Resource: http://bioplex.hms.harvard.edu/

Genes (25):
- ARRB2 (arrestin beta 2)
- CCDC59 (coiled-coil domain containing 59)
- KNOP1 (lysine rich nucleolar protein 1)
- MXD3 (MAX dimerization protein 3)
- PES1 (pescadillo ribosomal biogenesis factor 1)
- PIP5K1A (phosphatidylinositol-4-phosphate 5-kinase type 1 alpha)
- TSPYL6 (TSPY like 6)
- ZBTB48 (zinc finger and BTB domain containing 48)
- ZNF169 (zinc finger protein 169)
- ZNF214 (zinc finger protein 214)
- ZNF223 (zinc finger protein 223)
- ZNF263 (zinc finger protein 263)
- ZNF264 (zinc finger protein 264)
- ZNF311 (zinc finger protein 311)
- ZNF331 (zinc finger protein 331)
- ZNF354C (zinc finger protein 354C)
- ZNF408 (zinc finger protein 408)
- ZNF416 (zinc finger protein 416)
- ZNF517 (zinc finger protein 517)
- ZNF544 (zinc finger protein 544)
- ZNF550 (zinc finger protein 550)
- ZNF574 (zinc finger protein 574)
- ZNF669 (zinc finger protein 669)
- ZNF707 (zinc finger protein 707)
- ZNF816 (zinc finger protein 816)
